Disease: Depressed nasal bridge
Species: Homo sapiens
Database: DisGeNET, all sources
UMLS: C1836542
Class: Finding

Score 0.1 to 0.3 (426):
ACOX1, AGA, AGL, JAG1, AGTR2, AKT1, ANK1, ARL3, ARSB, ARSL, RERE, ATP1A3, ATRX, BMP2, BMPR1A, FOXL2, BRAF, BUB1B, CACNA1C, RUNX2, CBL, CCND2, CDH11, CDKN1C, CLCN4,
CLIC2, COL1A1, COL1A2, COL2A1, COL11A1, COL11A2, DHCR7, DHCR24, DLG3, DMD, DNMT3B, DPH1, SLC26A2, DUSP6, DVL1, DVL3, EDA, EEF1A2, MEGF8, ELN, ERF, ETFA, ETFB, ETFDH, EXTL3,
EYA1, EZH2, ACSL4, FBN1, GPC4, FGF8, FGFR1, FGFR3, FGFR2, FH, FOXG1, FOXC1, FLII, FLNA, FLNB, MTOR, FUCA1, FZD2, GABRD, GBA1, GDI1, GJA1, GPC3, GLI2, GLI3,
GLUL, GNAO1, GNAS, GNRH1, GNRHR, GNS, GPX4, H3-3A, HBB, HCFC1, HELLS, HOXB1, HRAS, HSD17B4, HYAL1, IDUA, INPPL1, INSR, ANOS1, KCNA1, KCNH1, KCNMA1, KCNQ1, KISS1, KIF11,
KIF22, KRAS, LBR, LFNG, LIG4, LRP2, LTBP3, MAF, MECP2, MEF2C, MGP, KMT2A, ALDH6A1, TRIM37, MUSK, MYOD1, NAGA, NBN, NEUROD2, NF1, NFIX, TONSL, NPR2, NRAS, ROR2,
DDR2, NUP88, PAK3, PAX1, PAX3, PDE4D, PEPD, PEX1, PEX6, PEX7, PEX10, PEX12, PEX13, PEX14, PIGA, PIK3CA, PIK3R2, PITX2, PLOD1, PMM2, POLE, POR, POU1F1, PPM1B, PRKAR1A,
PRKD1, MAP2K1, MAP2K2, PTEN, PTH1R, PTPN11, PEX19, PEX2, PEX5, RAD21, RAF1, RAPSN, DPF2, RMRP, RPS6KA3, RPS23, SCN2A, SHH, SHOX, SKI, SLC3A1, SLC6A9, SMARCA4, SMARCB1, SMARCC2,
SMARCE1, SON, SOS1, SOX4, SOX5, SOX9, SOX11, CDKL5, STXBP1, SYP, TAC3, TACR3, TAF1, MAP3K7, TALDO1, TBCE, TBX2, TCF20, TFAP2A, TFAP2B, TGIF1, TSPAN7, TSHB, TWIST1, UBE2A,
VARS1, WNT5A, ZNF711, ZNF41, BRPF1, USP9X, SMC1A, NAA10, ARID1A, TRRAP, GNPAT, CUL4B, PEX3, CNTNAP1, KCNAB2, CDK10, CASK, TP63, STX16, EED, PEX11B, DPM1, FGF17, KYNU, PIGQ,
SMC3, AIFM1, CRLF1, TRIP12, TRIP11, SNAP29, LONP1, NRXN1, HS6ST1, PEX16, CRIPT, EIF2AK3, ARHGEF6, CHST3, PIGL, TBX4, ADAMTS3, ADAMTS2, PREPL, CEP57, SEMA3E, FRMPD4, HDAC4, TMEM94, KIAA0586,
CUL7, ZEB2, ZBTB24, WASHC5, AMMECR1, MED12, AKT3, ABCC9, HUWE1, GPC6, ALG3, CD96, ZBTB18, DEAF1, DLL3, STAG2, SIX2, RAI1, WDR4, SEPTIN9, EDAR, MAPRE2, MID2, IL1RAPL1, MAN1B1,
PNKP, MRAS, CNKSR2, RAB3GAP1, CNOT1, IQSEC2, POGZ, KDM6B, RHOBTB2, OBSL1, SPECC1L, MED13L, ADNP, DICER1, GRIP1, KAT6B, PIGN, KCNE5, FTSJ1, RAB3GAP2, NIPBL, SIN3A, NSMF, SETBP1, CNTNAP2,
B3GAT3, INTU, AHDC1, PCLO, CCDC22, IFT81, SLC25A24, PSAT1, SMARCAL1, SLC45A1, SOST, PAM16, GMNN, MLXIPL, IFT52, PIGP, TMEM216, WAC, LARP7, PIGT, DYNC2LI1, SUFU, RAB23, RIPK4, PRMT7,
MAGEL2, GTPBP2, P4HTM, NSUN2, DYNC2I1, LINS1, SETD5, CHD7, PEX26, IARS2, WDR11, HDAC8, KLHL7, SMG9, ANKH, FAM20C, ADGRG6, GATAD2B, SHROOM4, ARID1B, KIDINS220, HECW2, WDR35, IFT80, DOCK6,
ZSWIM6, TRPV4, ALX4, PROK2, MRPS14, STEEP1, PRDM16, SMOC1, XYLT1, NXN, UPF3B, DDRGK1, GNPTAB, FAT4, SRD5A3, DYNC2H1, SLC25A22, ALG9, CAMKMT, CSPP1, ALG13, FRAS1, WDR26, COL18A1, TRIM8,
ADAMTS10, SPRY4, CDCA7, BLTP1, ANTXR1, UQCC2, TMEM107, COG8, KISS1R, HES7, SLC9A7, PIGY, DYNC2I2, UBE3B, RSPRY1, SCARF2, MARS2, NACC1, ADAT3, TOE1, RAB39B, TWIST2, ANTXR2, SP7, CANT1,
EDARADD, PROKR2, DIS3L2, RIPPLY2, PTCHD1, B3GLCT, MESP2, CCBE1, SIK1, AFG2A, BMPER, GLIS3, ARX, ASXL1, ARID2, TUBB, KCTD1, SUMF1, DOK7, SH3PXD2B, FREM2, ZNF81, CTU2, MYMK, USP27X,
KCNMA1-AS1
